Organism: Danio rerio
Source: FishEnrichr library Phenotype GeneRIF Predicted zscore
Set type: genes predicted for the term from their co-expression with genes already linked to it

Genes (114):
acvr1l acvr2ba akap12b apela arf5 asb11 atp2b1a aurka bmp2b bmp7a brd2a caprin2 ccnd1 cdc25b cdc6 cdh1 cdk2 cdt1 cfdp1 chd7 chrd cnot8 ctcf ctnna1 ctnnb2
cxcr4a cyp11a1.1 ddx39ab desi2 dkc1 dtl dvl2 elavl1a elavl2 elovl7b epb41l5 esco2 etv4 etv5b ezh2 fbl foxi1 ftr82 fzd7b grhl3 gsc gspt1l has2 hcfc1a hdac1
her1 her5 her7 irag2 irx7 jmjd6 kif7 klf17 lft1 lft2 med24 med27 mtrex mych nanog ncapd2 ncaph noto nucleolin pak4 plk1 pnn pnrc2 porcnl pou5f3
prmt6 prrc1 pwp2h rac1a racgap1 rad21a rarab rbmx ror2 rrm2 ruvbl2 sae1 sall4 sass6 slc43a1a smad5 smarca4a snai1a snu13b snw1 sox11b sox19b sox3 sp1 ssrp1a
stm tbp tbx16 tdgf1 tmprss4a tnpo2a ttk uhrf1 unga vangl2 vgll4l vox vrtn wnt11

Set: lateral mesoderm
